GO0031462 cul2 ring ubiquitin ligase complex
Mus musculus, miEAA, miRWalk GO mature

microRNAs (3):
- mmu-miR-136-5p
- mmu-miR-149-5p
- mmu-miR-15a-5p
